Organism: Homo sapiens
Source: ChEA3 tissue library, cervix
Content: genes co-expressed with the factor in samples of this tissue

Co-expressed genes (300):
KLF3 PPP1R12C GPSM1 FGFR1 ECM1 CTDSP2 EEPD1 FOXO1 CEMIP ABTB1 VGLL4 CCNG2 HOXA13 MICAL1 CILK1 ZMIZ1 NBL1 ABCA8 TMEM47 PAM PHETA1 WWTR1 CTSLP8 SNX33 RANBP10
ABR LRP1 MXRA8 RP11-49C9.2 TNFSF12 SAMD14 ARNT2 PBX1 ZDHHC1 SEPTIN10 ELFN1 C1R PIM1 XPNPEP2 GAB2 ADAM33 CCDC92 MLC1 UBE2H ZBTB4 SERPINF1 YPEL2 CPXM1 COL6A2 ISLR
KANK2 NPTX2 PDGFRA EFEMP2 AEBP1 LRRC66 IGFBP6 SAP30L MAP3K5 TRIM8 IRS2 RNF144A CDK19 TMOD1 FMOD BCHE SERP2 CXCL12 COL1A2 LOX THBS2 GPRASP2 SYNDIG1 EBF3 RAB23
EMILIN1 WBP1L NIPAL2 CD248 CLDN23 ZEB1 WNT2 HSD17B14 ANGPTL2 CD164 MAP1A MAGED4B PLAT ITM2B GPC6 COL6A1 ITM2C SERPING1 PRRX1 EML1 FOSL2 IRS1 CLIP2 PURG COL1A1
GBE1 PHC2 SCARF2 TCAF1 CRHR1 C1QTNF5 WT1 NAB2 GSC ZNF502 MAF EVA1B DCN TMEM240 SELENOP PCDHA7 CRACD MDK C1S MASP1 MAGED4 EIF3KP1 TMEM150C RP11-730A19.9 NID2
DEPP1 SLC40A1 RET APPL2 FAM20A METTL24 TAF9P3 PCDHB3 BNC2 C8orf48 SMPDL3A SCN5A COL14A1 SDHDP6 RAB11FIP5 PCDHA3 TSPAN9 VCAM1 POMC COL6A3 SLC7A8 SQSTM1 FAM162B LAYN COL24A1
XG PCDHA6 GCLC MTCL3 PCDHGB2 CYP7B1 PWWP3B PLPP4 MFGE8 NFATC4 ID4 RHBDF1 SNAP91 ABHD17C RP11-578F21.10 PROS1 VAT1L NHLRC4 FAM131B SLC2A10 RNF11 HFM1 PTGDR TEAD2 MAPK10
CTSO BEND6 TBC1D3E FNDC4 HOXD12 TMED10P2 CNRIP1 APBB1 SPON2 RASL12 TIMP2 HSPB6 MMP2 FGF7 SOBP CCDC71L OLFML2B RP11-579D7.8 BGN SESN1 CNTNAP3P1 CAPN6 ZNF853 USP9YP21 RP11-974F13.1
OR7E7P PCDHA8 QSOX1 STXBP6 HEPH RP11-703I16.3 PTTG1IP NDN CLIP3 TRAM2 CST1 HOXD13 TMEM132E HGF ANPEP PCDHB5 UBE2D3P3 THY1 TCEAL2 MAP6 PRKAR1A ZNF532 PGM5P4 GRK5 GSTA4
LRCH2 STON1 DIXDC1 CADPS2 SMAD4 SPHKAP GTF2IP4 ZCCHC14 BACE1 RP11-798K23.5 LL0XNC01-240C2.1 WIPI1 CCDC184 MAGEH1 AC026369.1 BCL2L10 WDR26 C17orf100 CTA-253N17.1 PDGFRB SALL1 EBF4 GPR88 ZNF454 SECISBP2L
HIC1 RAB9B SNX9 KCND2 RFX8 TPST1 CNTN4 PCDHGB4 EPHB6 ANKRD33 PCDHGB7 CLIC4 PTGES3P1 EPS8 KDR SERINC1 AXIN2 JAM3 ZNF395 GJA1 RBM24 MMP14 LUM VAT1 ZFP36L2
GPRASP1 CYP39A1 PDZRN3 NR1D2 HMGB3P31 ADAM23 MARF1 OLFML3 PENK NYNRIN LOC100421166 RP11-677M14.5 FIG4 SFRP1 RSPO1 BRINP1 NRP2 CTSK ACOX2 ANTXR1 PDCD6IP HPSE2 NLGN1 CDO1 PHF1

Transcription factor: FOXO3 (forkhead box O3)
